Gene set: PMC8477535-12943 2021 1419 MOESM14 ESM.xlsx-Mal Clone Follow Up Vs plaque-Unnamed 0
Species: Homo sapiens
Database: Enrichr library Rummagene signatures
Study: PMC8477535
Set type: gene sets mined from supplementary tables of open-access papers
Resource: https://rummagene.com/

Labelled up (711):
CRIP1, BOLA3, PNRC1, HP1BP3, IGFL4, DRAP1, FUS, SNW1, C1QBP, RGS1, NOL7, NUCB2, KIR3DS1, CRYBG1, SPINT2, TMEM123, HSPA1A, TGFB1, SMAP2, PSMA6, SEC11C, FUT8, KRT10, UXT, H1-0,
JUN, HSP90AB3P, SLC75A1, RBL2, MAP1LC3B2, UBXN1, ATP5F1E, NDUFV2, H2AX, NRROS, MIEN1, PTPN6, RAB4A, LYPLA1, CYC1, EEF1G, LGALS7B, APOBEC3G, TMEM50A, NCBP2AS2, NIBAN1, NUCLEOLIN, NDUFB4, MACROH2A1, SRA1,
GLUL, CD37, CPSF6, ICOS, UQCC2, COX7A2P2, PPP1R2, ID3, UQCR10, HTATSF1, RILPL2, SPG7, KHDRBS1, LAT, TMEM160, GTF3A, MZT1, KRT6C, MGST3, UBE2NL, TYMP, CD3G, PYURF, PFDN4, MPG,
GALNT2, PIK3IP1, SKAP1, SEPHS2, SRRT, PLP2, CDK2AP2, ANXA11, APOBEC3D, SCML4, PARP1, ITM2C, POLD4, CXCL10, ILF2, TOMM5, ANP32B, SRGN, PTDSS1, PNKD, KIR2DS1, VRK1, SLC25A3, GNG5, CHRNA6,
BIRC3, NINJ1, VOPP1, KRT17, RALY, TUBB4B, NUDT21, EPHX2, ACAP2, IDH2, SUMO3, RAB11FIP1, TMED3, SRPK2, KIR2DS4, CADM1, TSTD1, KIR2DL1, GUSB, CLDND1, MDH2, SERF2, NME2P1, STAT3, S100A4,
CTSL, SF3B4, PRELID1, PRKAR1B, ARL2BP, KRT16, MRPS6, LGALS7, UQCR11, ISG20, C1GALT1, LRPPRC, ETHE1, GATA3, JUNB, GRSF1, EMB, NAA38, DDTL, SCCPDH, STK4, PYHIN1, PAK2, INSIG1, S100A8,
CENPU, CENPM, KIR2DS3, FKBP11, TWF2, JTB, ATP6V0C, SSR4, CTSB, SH3BGRL3, SPOCK2, NDUFB7, MTLN, RNF213, SPN, PMPCB, SDF2L1, WAS, SYNCRIP, PRDX1, PARN, KGD4, MRPS34, CD53, MZT2A,
IL16, PSMD7, NDUFS8, LMO4, MTHFD2, LITAF, TNFSF8, ANKRD44, PUF60, AKR1B1, SF3B2, LY6D, BFAR, KIR3DL1, FPGS, SOX4, CCL3L1, NHP2, GADD45GIP1, SSNA1, ARL4A, NME2, RBMX, HSP90AA4P, MEAF6,
CORO1B, N4BP2L2, CALM1, FXYD5, ACOT2, IMPDH2, NBAS, NDUFB3, UBTF, NASP, CPM, FNBP4, GPR155, RPN2, DYNLT1, HCST, TCEA1, ATIC, RBBP6, PPP1CC, RCSD1, KLHL42, POLD2, UBE2J2, TMA7B,
DKC1, CCL3, EMC6, NDUFA6, TXNIP, TLK1, CCDC25, NDUFS6, TNFRSF18, DECR1, ADAR, EIF5, GRB2, DDIT4, PSMB3, MAT2B, GADD45B, MIS18BP1, FNTA, CALR, H1-10, EIF4A2, HNRNPCL1, BCLAF1, AURKAIP1,
LGALS1, CLPP, HNRNPAB, UBE2D2, GABARAP, APEX1, VIM, IGFBP4, YIF1A, MYL12B, H1-3, SLA, CDKN1A, DDOST, ABHD14B, ATOX1, NFKBIA, NAP1L4, STAU2, PET100, DYNLRB1, DPP7, COX6A1, EIF2AK1, SELENOK,
DNAJC15, ALOX5AP, SLAMF1, ATF5, H1-4, CD74, CD40LG, CD79A, KIR3DL2, PMAIP1, IQGAP2, KIR2DL3, SIGMAR1, UQCRQ, P4HB, KRT14, ZFR, CXCL14, COX6B1, SCG2, APOBEC3F, COX5A, CTSC, GNG5B, H2AZ2,
LAGE3, NUTF2, PDIA3, CHMP4BP1, S100A9, SH2D2A, TESPA1, EDF1, UBE2V2, RBMS1, SSRP1, ST7, UQCRFS1P1, METTL26, MAF1, NUB1, SDHAF3, HSP90AA1, TCF7, IGFLR1, UQCRFS1, CFLAR, COA3, TIMP1, SYTL3,
CD27, UBE3A, LEF1, RBM3, GPAA1, RSRP1, GIMAP4, GTF2H5, UGP2, PKM, SARAF, CCL18, SETSIP, CYRIB, PEX2, AAK1, CCND3, AQP3, MBP, SEPTIN9, APOBEC3B, ATP1B3, STARD3NL, LSM7, KRTCAP2,
ATP6V0E1, RABAC1, KIR2DL5A, PLEK, YBX1, MCRIP1, UBA2, KIR2DS2, SATB2, POLR2L, PSMC1, NOP10, PPP1R2P1, IER2, SMG1, PCM1, FYB1, AP1M1, TRIO, GYPC, RPA1, S100A11, CST3, TMEM258, SERP1,
KIR2DL2, CORO1A, YY1, ROMO1, NDUFS7, MRPS21, SQSTM1, GIT2, RANBP1, ARL6IP5, HVCN1, EIF5AL1, NDUFA11, COX14, B2M, NAA10, KIR2DS5, TUBA1B, VCP, THRAP3, KIR2DL5B, ADA, ARF5, MCM4, S100A7A,
RAB2A, ZDHHC12, EIF3E, IL7R, TNIP3, PSMD3, PFDN2, CAMK4, KIR3DL3, TMX1, FKBP3, MYL12A, HMGN1, LRRFIP2, ATP5PF, THEM4, MRPL57, TRAP1, EVI2B, KIF2A, PRKDC, TFRC, CDO1, CCNB1IP1, UBL5,
REEP5, CTSV, PGLS, HMGB3, BAIAP3, DDT, PDIA4, NDUFAF3, IFITM2, FKBP2, GUK1, SEC61B, ATP5MK, HPGDS, DUT, PHPT1, FOXN3, CDCA7, ADI1, DYNLL1, ORMDL2, IGFL3, SLC25A39, DUSP4, ACOT1,
PI16, NDUFC2, EAPP, COX17, RSL1D1, TPM4, ZNF292, KRT7, KIR2DL4, CTLA4, ASS1, KRT1, PTGER4, RBM25, NDUFA2, ARL6IP4, MTHFD1, DLD, CHMP4B, LAMTOR5, HILPDA, TIGIT, RRM2, HNRNPU, NAPRT,
SERPINB3, TSPO, NDFIP2, GRK2, BUD23, TMEM219, CST7, ELOVL1, CCT6A, ITM2B, EIF5A, AKR1A1, SERPINB4, UBE2N, S100A2, KIR3DP1, PSMB10, ICA1, BST2, HACD1, HNRNPK, RNF126, MTDH, DEK, PKIG,
SRRM2, ARPC1B, TSHZ2, OAZ1, CD47, CD48, KLF6, EIF4H, ATP5F1EP2, GTF2I, RHEB, PTP4A3, RHOG, S100A10, TSC22D1, NOB1, COMMD6, CSTB, ANAPC16, LY6E, SNRPGP15, ANXA1, RHBDD2, PSIP1, UQCRC2,
BZW2, HMGA1, BNIP3L, SFPQ, EIF1, LAMTOR2, TTC3, HNRNPC, S100A7P3, SNX3, NONO, TRIR, EVL, ARID5A, KRT6B, NDUFA1, COCH, ILF3, UBE2I, SPNS1, PNN, TMSB10, CHST12, MCUB, EIF4G2,
NDUFA3, MT1X, SLC9A9, CPNE2, SNX10, TERF2IP, VPS29, APP, SMARCC1, NME1-NME2, CCM2, SRSF5, NSD3, NCOR1, PTHLH, MX2, MRPL54, TRMT112, COX5B, OSBPL8, LRRFIP1, AP1S1, MZT2B, GPR174, SUPT16H,
TUBA1A, CD82, TBCA, PFN1, CPNE3, EIF4A3, MIF, TNFRSF25, DHPS, HNRNPCL2, LAIR2, CIAO2B, ITGB1, S100A7, SET, AICDA, MRPL34, HSPB1, PSMB9, COX7A2, TCERG1, NDUFB11, MCM7, PTMA, EZH2,
IQGAP1, CBR3, ZFP36L1, KRT6A, FAU, OXA1L, PSME2, PPM1G, POLR2K, AZIN1, HNRNPCL4, PABPC1, BTG1, RBX1, NDFIP1, SMARCB1, EIF3K, PITHD1, LMNB1, S100A6, FKBP5, ATP6V0B, EIF3F, CCL3L3, LRRN3,
CDK1, UCP2, CASP5, KIF22, MRPL51, CD9, DNPH1, MORC3, PDCD1, MAP1LC3B, TRAT1, PABPC3, OST4, MICOS13, NDUFC2-KCTD14, TRAPPC5, FGFR1, MNDA, MPRIP, GINS2, TAF15, MX1, EWSR1, NT5C, IFITM3,
RNPS1, HNRNPR, CXCL13, HSP90AB1, MYDGF, PPP4C, SNRPG, TSC22D3, RBM17, MRPL41, EIF3H, COX8A, SF3B1, ACTR3, UBC, LIMD2, PTPRCAP, CYLD, UBE2C, BAZ1A, GABARAPL2, NDUFC1, CASP4, SPCS1, ITM2A,
MYL6, COX7B, AEBP1, DCTPP1, PPFIBP1, PPP1R2B, BUD31, FTH1, HMGN2, CDHR3, IGFL2, LAIR1, PRMT1, BATF, PDCD5, SYNGR2, SRSF4, NDUFA7, CCDC85B, COPS9, KRTDAP, CIB1, RNASET2, TLE5, MT2A,
CHN1, CDK6, COX7C, TMA7, TMEM256, NIPSNAP2, CNOT1, TUBA4A, KIR2DP1, APOBEC3H, ENO1
